Organism: Homo sapiens
Source: miEAA, NPInter mature

microRNAs (1):
- hsa-miR-106a-3p

microRNA set: RP11-298J23.6
